Set: protein sumoylation
Species: Danio rerio
Database: FishEnrichr library Phenotype GeneRIF Predicted zscore
Set type: genes predicted for the term from their co-expression with genes already linked to it

Genes (82):
actl6a, ajuba, akt2, alcamb, apela, arf1, bms1, ccnd1, cdh2, cdx4, cers2b, crabp2b, dbt, ddx27, ddx39ab, ddx46, dkc1, dld, dpy30, dusp6, dvl2, efnb2b, eftud2, elavl1a, esco2,
etv4, ewsr1a, fbl, fgf3, foxi1, fzd7a, fzd7b, gar1, gata6, gpc4, gsc, gspt1l, hdac1, her1, her8a, hes3, hes6, hspb1, id1, ism1, kri1, krt8, lamb1a, lfng, lft1,
metap2b, ncaph, nog1, nop10, nucleolin, pak2a, panx1a, pes1, pnn, prim1, prps1a, rbmx, rock2a, ror2, ruvbl2, sec13, sec31a, selenoh, sfrp1a, slc43a1a, smarca4a, smarcc1a, smo, snai1a, snu13b,
ssrp1a, tp53, vangl2, wls, wnt5b, yap1, ybx1
